Organism: Homo sapiens
Source: miEAA, miRPathDB GO Biological process mature

microRNAs (5):
hsa-miR-133b, hsa-miR-146a-5p, hsa-miR-199a-5p, hsa-miR-22-3p, hsa-miR-223-3p

microRNA set: inflammatory cell apoptotic process
